Kinase: PASK (PAS domain containing serine/threonine kinase)
Organism: Homo sapiens
Source: PTMsigDB
Category: kinase substrate sites curated by PhosphoSitePlus

Substrates and sites (3):
- EEF1A1 (eukaryotic translation elongation factor 1 alpha 1): T432
- PASK (PAS domain containing serine/threonine kinase): T1165; T1161; T307
- WDR5 (WD repeat domain 5): S49
